# quinone binding

Organism: Saccharomyces cerevisiae S288C
Source: Gene Ontology annotations
Aspect: molecular function
Evidence codes: IBA biological aspect of ancestor

Binding to a quinone, any member of a class of diketones derivable from aromatic compounds by conversion of two CH groups into CO groups with any necessary rearrangement of double bonds.

Genes annotated directly (1):
- OAR1 (3-oxoacyl-): enables, IBA

Further genes annotated to more specific terms (5):
COQ10, SDH4, POR1, COX3, SHH4

Identifier: GO:0048038
Parent terms: is a small molecule binding
Child terms with annotated genes: ubiquinone binding (5)
